GO2001243 negative regulation of intrinsic apoptotic signaling pathway
Mus musculus, miEAA, miRWalk GO mature

microRNAs (3):
mmu-miR-15a-5p, mmu-miR-124-3p, mmu-miR-155-5p
